Organism: Mus musculus
Source: miEAA, NPInter mature

microRNAs (30):
mmu-miR-15b-3p, mmu-miR-211-5p, mmu-miR-10a-3p, mmu-miR-23b-3p, mmu-miR-188-3p, mmu-miR-804, mmu-miR-142a-3p, mmu-miR-302a-3p, mmu-miR-883a-3p, mmu-miR-204-5p, mmu-miR-374b-3p, mmu-miR-1968-5p, mmu-miR-19b-3p, mmu-miR-351-5p, mmu-miR-1954, mmu-miR-299a-3p, mmu-miR-883b-3p, mmu-miR-742-3p, mmu-miR-505-3p, mmu-miR-1190, mmu-miR-19a-3p, mmu-miR-23a-3p, mmu-miR-291b-3p, mmu-miR-125a-3p, mmu-miR-1942,
mmu-miR-10b-3p, mmu-miR-33-3p, mmu-miR-377-3p, mmu-miR-291a-3p, mmu-miR-99a-5p

microRNA set: Zfp367
